Organism: Mus musculus
Source: Enrichr
Each entry lists curated targets of a transcription factor.

AATF mouse: Bbc3, Cdkn1a, Bax, Trp53, Bak1, Tpt1
APEX1 mouse: Blk, Rela, Ccl12, Pax5, Nfkb1, Apod, Tlr4, Ptgs2
ARNT mouse: Atxn3, Th, E2f2, Cyp1a2, Cyp1a1, Cyp1b1, Sim1
ATF3 mouse: Atf3, Il6, Sort1, Ccnd1, Pdx1, Il12b, Tnfrsf10b, Gck
BRCA1 mouse: Rad51, Cdkn1a, Akt1, Hmga2, Sirt1, Mad2l1, Mdm2, Tpt1
CTCF mouse: Irak2, Csf2, Mgat5b, Atxn7, Pax6, Igf2, Celsr3
DACH1 mouse: Lin28a, Cdkn1b, Sox2, Ccnd1, Nanog, Klf4, Cxcl15
DLX2 mouse: Nrp2, Pagr1a, Dlx6, Arx, Foxj1, Amelx
DLX3 mouse: Hsd3b6, Bglap, Mmp9, Dspp, Pgf, Runx2
DMTF1 mouse: Egr1, Cdkn2a, Ccnd2, Tsp1, Junb, Areg, Ets1, Ets2
DNMT3A mouse: Dpp6, Rb1, Ifng, Mt1, Nanog, Pou5f1, Vtn, Mdm2
E2F3 mouse: Ddb2, Mycn, Cdkn2a, Tfe3, Pmp2, Igf2, Fgf2
EHMT2 mouse: Wnt10a, Cdkn1a, Ccnd1, Fgf21, Pparg, Pou5f1
ELK1 mouse: Tbp, Egr1, Mylk3, Il6, Hmox1, Fos, Mylk
EOMES mouse: Il17a, Sox2, Mesp1, Ebf1, Prf1, Rorc
ERG mouse: Lyl1, Cdh5, Vwf, Vim, Erg, Snai2, Snai1, Icam2
ESRRA mouse: Ppara, Acadm, Nrip1, Rb1cc1, Trp53, Spp1, Apoa4, Ppargc1a
ETV2 mouse: Lmo2, Spi1, Tek, Sox9, Plau, Fli1
ETV5 mouse: Il17a, Parg, Cav1, Elmo1, Il17f, Ptgs2
FOSL1 mouse: Jun, Mmp2, Prdm1, Fos, Thbs1, Thbs2, Nfe2l2
FOXC1 mouse: Tbx1, Cxcl12, Hey2, Cxcr4, Snai1, Msx2, Dll4, Runx2
FOXC2 mouse: Tbx1, Gja4, Hey2, Hand1, Cxcr4, Itgb3, Dll4
FOXG1 mouse: Eya2, Cdkn1a, Cdkn2b, Dmrt3, Serpine1, Dmrta1, Ebf2, Ebf3
FOXO4 mouse: Bcl2l11, Rbl2, Ccnd2, Ccnd1, Gadd45a, Anxa8, Ppargc1a
FOXP1 mouse: Fgf17, Fgf16, Scgb1a1, Lhx3, Fgf20, Fgf3
GABPA mouse: Chrne, Il10, Cox4i1, Cyp7b1, Sod3, Il7r, Skp2
GLI1 mouse: Pdgfra, Cdh1, Has2, Nhlh1, Pvr, Foxm1, Runx3, Runx2
GTF2IRD1 mouse: Tgfb2, Csrp2, Ccl7, Dlk1, Folr1, Tgfbr2
HAND2 mouse: Dlx5, Dlx6, Dbh, Msx1, Phox2b, Runx2
HDAC3 mouse: Nr4a2, Nfkbia, Phlpp1, Cdkn1b, Jun, Bcl2l1, Fos
HES1 mouse: Cdkn1b, Cdkn1c, Map2, Htr1a, Coro1a, Ascl1
HESX1 mouse: Prop1, Pou1f1, Lhb, Fshb, Cga, Dnmt1
HEY1 mouse: Id1, Nppa, Gata6, Olig2, Gata4, Runx2
HMGA2 mouse: Mia, Cdh1, Igf2bp2, Snai2, Twist1, Snai1, Nfkb1, Nkx2-5
HNF1B mouse: Socs3, Egr2, Pkhd1, Onecut1, Pde4c, Kif12, Mafb
HOXA10 mouse: Hlf, Tdo2, Gfi1, Phgdh, Dkk1, Gata1, Mylk
HOXA9 mouse: Lmo2, Sox4, Flt3, Myb, Erg, Spp1
HOXC8 mouse: Pcna, Clec10a, Llgl1, Spp1, Sgpp1, Smad6, Nkd2
ID3 mouse: Bglap2, Col1a2, Adipoq, Smarcc1, Notch1, Alpl, Vcam1, Runx2
IRF7 mouse: H4c14, Ifnl3, Ifna1, Ifna4, Nr1h4, Ifnb1, Ifna

Collection: TRRUST Transcription Factors 2019
